Organism: Homo sapiens
Source: Rat Genome Database disease ontology annotations
Evidence codes: IAGP association of genotype and phenotype

Genes annotated directly (42):
- ADCY5 (adenylate cyclase 5): IAGP from ClinVar PMID:28492532
- ARSA (arylsulfatase A): IAGP from ClinVar PMID:10477432
- BICD2 (BICD cargo adaptor 2): IAGP from ClinVar PMID:23664116
- CAPN3 (calpain 3): IAGP from ClinVar PMID:15733273
- CLCN1 (chloride voltage-gated channel 1): IAGP from ClinVar PMID:25741868
- COL11A1 (collagen type XI alpha 1 chain): IAGP from ClinVar PMID:25741868
- COL6A2 (collagen type VI alpha 2 chain): IAGP from ClinVar PMID:11381124; IAGP from ClinVar PMID:25741868
- CYP27B1 (cytochrome P450 family 27 subfamily B member 1): IAGP from ClinVar PMID:25741868
- DNM2 (dynamin 2): IAGP from ClinVar PMID:16227997
- DYSF (dysferlin): IAGP from ClinVar PMID:25741868
- EBF3 (EBF transcription factor 3): IAGP from ClinVar PMID:25741868
- FA2H (fatty acid 2-hydroxylase): IAGP from ClinVar PMID:15337768
- FDXR (ferredoxin reductase): IAGP from ClinVar PMID:25741868
- HSPB1 (heat shock protein family B (small) member 1): IAGP from ClinVar PMID:18832141
- HSPB8 (heat shock protein family B (small) member 8): IAGP from ClinVar PMID:25741868
- IGHMBP2 (immunoglobulin mu DNA binding protein 2): IAGP from ClinVar PMID:14506069; IAGP from ClinVar PMID:25741868
- ITPR1 (inositol 1,4,5-trisphosphate receptor type 1): IAGP from ClinVar PMID:12824425
- KCNT1 (potassium sodium-activated channel subfamily T member 1): IAGP from ClinVar
- KIF1A (kinesin family member 1A): IAGP from ClinVar PMID:25741868
- MSTO1 (misato mitochondrial distribution and morphology regulator 1): IAGP from ClinVar PMID:25741868
- MT-ATP6 (mitochondrially encoded ATP synthase 6): IAGP from ClinVar PMID:19626676
- MYO7A (myosin VIIA): IAGP from ClinVar PMID:25404053
- NEXMIF (neurite extension and migration factor): IAGP from ClinVar PMID:25741868
- NUBPL (NUBP iron-sulfur cluster assembly factor, mitochondrial): IAGP from ClinVar PMID:23553477
- OCRL (OCRL inositol polyphosphate-5-phosphatase): IAGP from ClinVar PMID:25741868
- OPA1 (OPA1 mitochondrial dynamin like GTPase): IAGP from ClinVar PMID:25741868
- PANK2 (pantothenate kinase 2): IAGP from ClinVar PMID:25741868
- PIGG (phosphatidylinositol glycan anchor biosynthesis class G (EMM blood group)): IAGP from ClinVar
- PMP22 (peripheral myelin protein 22): IAGP from ClinVar PMID:25741868
- POLR3B (RNA polymerase III subunit B): IAGP from ClinVar PMID:25339210
- PYROXD1 (pyridine nucleotide-disulphide oxidoreductase domain 1): IAGP from ClinVar PMID:25741868
- RP1 (RP1 axonemal microtubule associated): IAGP from ClinVar PMID:11527933
- SCN2A (sodium voltage-gated channel alpha subunit 2): IAGP from ClinVar PMID:18414213
- SPART (spartin): IAGP from ClinVar PMID:18413476
- SPG11 (SPG11 vesicle trafficking associated, spatacsin): IAGP from ClinVar PMID:19105190
- SQSTM1 (sequestosome 1): IAGP from ClinVar PMID:25741868
- SRD5A3 (steroid 5 alpha-reductase 3): IAGP from ClinVar PMID:21937992
- SYNGAP1 (synaptic Ras GTPase activating protein 1): IAGP from ClinVar PMID:23161826
- TBCD (tubulin folding cofactor D): IAGP from ClinVar PMID:25741868
- TFG (trafficking from ER to golgi regulator): IAGP from ClinVar PMID:23479643
- TGFBR2 (transforming growth factor beta receptor 2): IAGP from ClinVar PMID:25741868
- TUBG1 (tubulin gamma 1): IAGP from ClinVar PMID:25741868

Disease: Mobility Limitation
Difficulty in walking from place to place.
Identifier: DOID:9007114
Synonyms: Ambulation Difficulties; Ambulation Difficulty; Ambulatory Difficulties; Ambulatory Difficulty; Difficulty Walking; Mobility Limitations
Parent terms: is a Signs and Symptoms
